# ZBTB1 (zinc finger and BTB domain containing 1)

Organism: Homo sapiens
Source: ChEA3 tissue library, urinary
Content: genes co-expressed with the factor in samples of this tissue

Co-expressed genes (300):
MAP4K5 TMEM260 RP11-488L18.4 ZNF12 ATOSA ZNF160 ZNF41 TP53INP1 CSNK1A1 BNIP2 ZNF816 CREB1 STXBP5 SCAF11 ZNF415 CASD1 RIC1 ZMYM2 LNPEP ERAP1 TRIP11 OXR1 SOS2 GTF2I ZNF33A
TTC17 MARCHF7 CHD9 RNF111 NCOA3 CMTR2 TCF12 ZNF808 RP11-255H23.2 ZNF211 SOS1 FAM111A PCMTD1 TNKS2 ARAP2 RASA2 SEL1L RBMS1 ZNF699 ARHGAP5 PTEN SNX13 ZNF254 ZNF518A VPS13C
RESF1 ZBED5 PTBP3 USP3 SESTD1 NFAT5 FRYL ZNF836 DYNC1LI2 MLH3 SKIL TULP4 ARID2 COG3 ZNF484 FAT1 USP47 ZNF292 AKAP11 RBL2 YAP1 UFL1 SLC38A2 SPRED1 DOCK1
SETX ZDHHC20 PGGT1B AHR TP53BP1 ZNF880 BMPR2 GPCPD1 ADAM10 KLF3 UHRF2 JMJD1C TAOK1 EIF2AK3 CTD-2331H12.8 BICRAL RFX3 KMT5B ZNF468 ZNF441 ZFP62 ZNF354C TMEM168 KDM5B ZNF140
ATF7IP TBL1XR1 TMEM87B RP11-705C15.2 TIA1 ITCH SPG11 USP34 PARP4 ZNF91 TNKS ZNF708 KIAA1217 FNDC3A AGO4 ZNF84 BLTP1 TAF1 TMF1 MCTP2 LONP2 ZNF627 TET2 HERC1 FHIP2A
ARB2A CAST PTPN13 RNF19A ELF1 HECTD1 MKLN1 MINDY2 CTTNBP2NL SNX14 RAB11FIP2 VPS41 MAML2 RASA1 ZC3H11A TATDN1P1 KMT2E CBLB LRRC37A16P SP3 ZNF248 SPTLC2 AFF4 ZNF25 SECISBP2L
FNDC3B RFX7 IRAG2 ZFC3H1 SESN3 TMOD3 ANKRD50 DNMBP MLLT10 ZNF443 ZNF525 ACAP2 AKAP13 SLK KTN1 ERBIN ARFGEF1 PLEKHG1 ZNF655 MAP3K1 TMEM87A MAML3 ZNF800 RP11-632K20.7 ZNF846
PCMTD2 AP000769.1 SERINC5 ATP11B ZFYVE16 BAZ2B NCOA2 N4BP1 ZNF702P ZNF132 RP11-420A21.1 RP11-274B21.1 ZDHHC21 ZNF600 VCPIP1 HBP1 PCM1 PTPRK FBXL4 ZNF28 ATL3 N4BP2 KATNBL1 TBC1D2B GOLM2
DMXL2 IQGAP1 ANO6 ZNF586 KLHL28 KBTBD2 LGALS8 GNA13 SOCS6 ZNF700 ZNF671 MARF1 KIDINS220 JRKL TBC1D5 ZNF436 COL4A5 BRD10 CTB-20D2.1 NT5C2 RP11-474D14.2 TANC2 AC006116.20 SAMTOR TJP1
ZNF43 DNAJB14 ZRANB1 RAB8B TMED10 PDS5B CILK1 KMT2C OGA CTD-2331H12.5 HMBOX1 ABHD13 ZNF528 NOTCH2NLA RCOR3 BTBD3 CTNND1 SMAD4 TCP11L2 CTC-527H23.1 PSD3 ZNF137P PCGF3 MECOM ZNF626
RAB11FIP1P1 PIK3C2A ZNF75D DICER1 STON2 PCF11 TRERF1 GNG2 CCNT2 SUPT20H ZNF680 AHNAK GANC ZNF417 INO80D INPP4B ERCC6L2 FBXW8 RALGAPB FEM1C TAB3 RABGAP1 RP11-22B10.3 KHNYN RP11-507K12.1
LRRN3 RAPH1 SMCHD1 ZNF33B SMC5 CYLD GAREM1 LPAR6 ZNF654 RP5-1021I20.4 TC2N FBXO11 RB1CC1 ATP9A ANKIB1 CCDC186 ZFP90 GABPB1 MAP4K3 BIRC2 ENTPD4 REEP3 NBPF26 IKZF2 RP11-393I2.2
